Organism: Homo sapiens
Source: miEAA, miRTarBase mature

microRNAs (17):
hsa-miR-138-5p, hsa-miR-148b-3p, hsa-miR-196a-5p, hsa-miR-2110, hsa-miR-29c-3p, hsa-miR-30a-5p, hsa-miR-3150a-3p, hsa-miR-32-5p, hsa-miR-340-5p, hsa-miR-376c-3p, hsa-miR-3936, hsa-miR-450a-2-3p, hsa-miR-486-3p, hsa-miR-6763-5p, hsa-miR-6810-5p, hsa-miR-6857-5p, hsa-miR-92a-1-5p

microRNA set: BCL11A
